microRNA set: negative regulation of intrinsic apoptotic signaling pathway by p53 class mediator
Species: Homo sapiens
Database: miEAA, miRPathDB GO Biological process mature

microRNAs (13):
- hsa-miR-376c-3p
- hsa-miR-29a-3p
- hsa-miR-143-3p
- hsa-miR-34a-3p
- hsa-miR-125a-5p
- hsa-miR-145-5p
- hsa-miR-126-3p
- hsa-miR-708-5p
- hsa-miR-199a-5p
- hsa-miR-451a
- hsa-miR-503-5p
- hsa-miR-29c-3p
- hsa-miR-125b-5p
